# GSK2634758A

Organism: Homo sapiens
Source: Probes & Drugs

Targets (6):
- PDXK (pyridoxal kinase): inhibitor; biochemical pActivity 5.86
- NQO2 (N-ribosyldihydronicotinamide:quinone dehydrogenase 2): inhibitor; biochemical pActivity 5.95
- FN3KRP (fructosamine 3 kinase related protein): inhibitor; biochemical pActivity 5.91
- CDK4 (cyclin dependent kinase 4): inhibitor; biochemical pActivity 5.65
- ACOX1 (acyl-CoA oxidase 1): inhibitor; biochemical pActivity 5.88
- EIF2AK3 (eukaryotic translation initiation factor 2 alpha kinase 3): biochemical pActivity 7.76
